lactate transmembrane transport
Homo sapiens, Harmonizome dataset GO Biological Process Annotations 2015

The directed movement of lactate across a membrane by means of some agent such as a transporter or pore. Lactate is 2-hydroxypropanoate, CH3-CHOH-COOH; L(+)-lactate is formed by anaerobic glycolysis in animal tissues, and DL-lactate is found in sour milk, molasses and certain fruit juices. (Gene Ontology, GO_0035873)

Link: http://amigo.geneontology.org/amigo/term/GO:0035873
Set type: biological process

Genes (7):
EMB, SLC16A7, SLC16A5, SLC16A8, SLC16A3, SLC16A12, SLC16A1
